Organism: Mus musculus
Source: Mouse Genome Informatics, Mammalian Phenotype annotations of single-gene genotypes

Genes whose perturbation gives this phenotype (33):
- Aldh1a2 (aldehyde dehydrogenase family 1, subfamily A2): Aldh1a2<grim>/Aldh1a2<grim> PMID:22319578
- Apela (apelin receptor early endogenous ligand): Apela<tm1.2Brre>/Apela<tm1.2Brre> PMID:28663440
- Cdh2 (cadherin 2): Cdh2<tm1Hyn>/Cdh2<tm1Hyn> PMID:9015265; Cdh2<Gt(OST49160)Lex>/Cdh2<Gt(OST49160)Lex> PMID:15614770
- Csnk2a1 (casein kinase 2, alpha 1 polypeptide): Csnk2a1<tm1Dcs>/Csnk2a1<tm1Dcs> PMID:17954558
- Ctbp2 (C-terminal binding protein 2): Ctbp2<Gt(ROSA61)Sor>/Ctbp2<Gt(ROSA61)Sor> PMID:12101226
- Cxadr (coxsackie virus and adenovirus receptor): Cxadr<tm1.1Mds>/Cxadr<tm1.1Mds> PMID:16543498
- Fgf8 (fibroblast growth factor 8): Fgf8<tm1.1Jyhl>/Fgf8<tm1.1Jyhl> PMID:17507393
- Fgfr1 (fibroblast growth factor receptor 1): Fgfr1<tm1Jrt>/Fgfr1<tm1Jrt> PMID:8001822
- Furin (furin, paired basic amino acid cleaving enzyme): Furin<tm1Ajmr>/Furin<tm1Ajmr> PMID:9811571
- Gata3 (GATA binding protein 3): Gata3<tm1Gsv>/Gata3<tm1Gsv> PMID:18955134
- Gata4 (GATA binding protein 4): Gata4<tm1Eno>/Gata4<tm1Eno> PMID:9136933
- Gng5 (G protein subunit gamma 5): Gng5<tm1.1Rbs>/Gng5<tm1.1Rbs> PMID:24599258
- Grk2 (G protein-coupled receptor kinase 2): Grk2<tm1.1Gwd>/Grk2<tm1.1Gwd> PMID:17008600
- Hif1a (hypoxia inducible factor 1, alpha subunit): Hif1a<tm1Jhu>/Hif1a<tm1Jhu> PMID:9436976
- Hira (histone cell cycle regulator): Hira<tm1Pjs>/Hira<tm1Pjs> PMID:11884616
- Mesp1 (mesoderm posterior 1): Mesp1<tm3Ysa>/Mesp1<tm3Ysa> PMID:10393122
- Myl7 (myosin, light polypeptide 7, regulatory): Myl7<tm1(cre)Krc>/Myl7<tm1(cre)Krc> PMID:14573518
- Nkx2-5 (NK2 homeobox 5): Nkx2-5<tm1Wehi>/Nkx2-5<tm1Wehi> PMID:7628699
- Nr2f2 (nuclear receptor subfamily 2, group F, member 2): Nr2f2<tm1Tsa>/Nr2f2<tm1Tsa> PMID:10215630
- Ovol2 (ovo like zinc finger 2): Ovol2<tm1Xdai>/Ovol2<tm1Xdai> PMID:16423343
- Prkci (protein kinase C, iota): Prkci<tm1Ltg>/Prkci<tm1Ltg> PMID:23690951; Prkci<tm1.1Rfar>/Prkci<tm1.1Rfar> PMID:23690951
- Ptprb (protein tyrosine phosphatase receptor type B): Ptprb<tm1Dgen>/Ptprb<tm1Dgen> PMID:16514057
- Rdh10 (retinol dehydrogenase 10 (all-trans)): Rdh10<tm1.1Ics>/Rdh10<tm1.1Ics> PMID:21930923; Rdh10<tm2Ics>/Rdh10<tm2Ics> PMID:21930923; Rdh10<tm1a(KOMP)Wtsi>/Rdh10<tm1a(KOMP)Wtsi> PMID:22319578; 1 more
- Slc8a1 (solute carrier family 8 (sodium/calcium exchanger), member 1): Slc8a1<m51207Hubr>/Slc8a1<m51207Hubr> PMID:21302256
- Smad2 (SMAD family member 2): Smad2<m1Mag>/Smad2<m1Mag> PMID:12432092
- Smad5 (SMAD family member 5): Smad5<tm1Zuk>/Smad5<tm1Zuk> PMID:10677256
- T (brachyury, T-box transcription factor T): T/T PMID:10349618
- T2 (brachyury 2): T2<Tg(H2K)1Art>/T2<Tg(H2K)1Art> PMID:7589801
- Tbx20 (T-box 20): Tbx20<tm1.1Rph>/Tbx20<tm1.1Rph> PMID:15843414; Tbx20<tm1.1Sev>/Tbx20<tm1.1Sev> PMID:15843407; Tbx20<tm1Akis>/Tbx20<tm1Akis> PMID:15901664
- Tbx5 (T-box 5): Tbx5<tm1.1Jse>/Tbx5<tm1.1Jse> PMID:11572777
- Tmod1 (tropomodulin 1): Tmod1<tm1Sung>/Tmod1<tm1Sung> PMID:12543641
- Vrtn (vertebrae development associated): Vrtn<em#Lhhg>/Vrtn<em#Lhhg> PMID:29904281
- Wdr35 (WD repeat domain 35): Wdr35<yeti>/Wdr35<yeti> PMID:21473986

Further genes annotated to more specific terms (35):
- Alg13 (asparagine-linked glycosylation 13)
- Apc (APC, WNT signaling pathway regulator)
- Axin1 (axin 1)
- Axin2 (axin 2)
- Bmp10 (bone morphogenetic protein 10)
- Chmp5 (charged multivesicular body protein 5)
- Crb2 (crumbs family member 2)
- Fgfr2 (fibroblast growth factor receptor 2)
- Flrt3 (fibronectin leucine rich transmembrane protein 3)
- Foxp1 (forkhead box P1)
- Foxp4 (forkhead box P4)
- Hgs (HGF-regulated tyrosine kinase substrate)
- Hhex (hematopoietically expressed homeobox)
- Hspg2 (perlecan (heparan sulfate proteoglycan 2))
- Kcnh2 (potassium voltage-gated channel, subfamily H (eag-related), member 2)
- Mixl1 (Mix paired-like homeobox)
- Myh10 (myosin, heavy polypeptide 10, non-muscle)
- Nckap1 (NCK-associated protein 1)
- Nodal (nodal growth differentiation factor)
- Pdpk1 (3-phosphoinositide dependent protein kinase 1)
- Phc1 (polyhomeotic 1)
- Pkd1 (polycystin 1, transient receptor potential channel interacting)
- Poglut1 (protein O-glucosyltransferase 1)
- Prkar1a (protein kinase, cAMP dependent regulatory, type I, alpha)
- Pten (phosphatase and tensin homolog)
- Rxra (retinoid X receptor alpha)
- Shroom3 (shroom family member 3)
- Sox4 (SRY (sex determining region Y)-box 4)
- Ssr1 (signal sequence receptor, alpha)
- Tbx1 (T-box 1)
- Tbx2 (T-box 2)
- Tefm (transcription elongation factor, mitochondrial)
- Tll1 (tolloid-like)
- Vcan (versican)
- Zfp568 (zinc finger protein 568)

Phenotype: abnormal heart tube morphology
any structural anomaly of the primitive epithelial cardiac tube before the division into the chambers of the mature heart
Identifier: MP:0000270
Synonyms: abnormal cardiac tube morphology; abnormal primitive heart morphology
Parent terms: is a abnormal heart development
Child terms with annotated genes: cardia bifida (17); abnormal bulbus cordis morphology (2); abnormal conotruncus morphology (18); absent heart tube (8)
